Gene set: rabbits
Species: Homo sapiens
Database: Harmonizome dataset Phosphosite Textmining Biological Term Annotations
Set type: biological term
Association: protein-biological term associations by occurrence of biological term in abstracts of publications describing phosphosite on protein
Measurement: association by text-mining

Genes (232):
PDE4D, MAFA, MYL9, RALB, VTN, MAPT, PLA2G4A, MKNK1, MYB, PI4KB, STMN1, EIF4E, NFKBIA, VASP, FOXO1, PPP1R3C, CCDC6, NTRK1, GYS1, PTK2B, LCK, CREB1, MAPK8, PDGFRB, TNNI3,
TP53, FLNC, BCKDHA, PPP1R1B, CTBP1, HSP90AB1, DBI, PPP2CA, HSPB1, NPPA, MEF2D, PLN, PDE4C, PPP1R2, ATP7B, ALDOA, SSB, NEK9, MAPK1, PTK2, EEF2, HMGCR, ATP6V1A, THRA, PPP1R12A,
STXBP3, DLGAP1, BAD, PPP1R3B, ESPL1, DNM1, CD22, RCSD1, KCNB1, PHKB, CACNA1C, STXBP2, CNN1, OPRM1, AR, ADD1, GPSM2, PREX1, PFKL, RBBP8, FXYD1, PDE4B, KCNK2, HCK, RXRA,
ZFP36, MTOR, MAX, CNN3, ELK1, TYR, CDK9, PLCL1, GABRB3, MET, EEF2K, ALDOB, LRP1, LGALS3, MYL12B, RELA, TPD52, YWHAZ, FKBP4, IKBKB, MAPK3, EIF4EBP1, HSP90AA1, CIITA, ADAM12,
CACNB2, BTK, RPS6KB1, MAP3K3, RHOA, EIF2S1, NCF4, ATP4A, CRYAB, CTNNB1, MAP2, KRT8, AQP2, PRKCA, TNK2, SLC12A1, PAK2, CAMK2B, GSK3A, ACLY, SRC, DLG4, BRCA1, PPP1R1A, PYGM,
PDGFRA, ATP2A1, CDKN1B, CAMK2A, CALD1, HNRNPU, ESR1, BLNK, CSF1R, MEF2A, APOE, EIF2B5, GAB2, RIOK2, STXBP1, MIP, GRIA2, COX5B, MYL2, RYR1, ETV5, KCNJ11, ITGB1, GRM5, PPP1R14A,
MAP2K1, IRS1, FMR1, RYR2, PRKCZ, EPOR, GRIN2B, SLC12A5, STAT5A, RPS6, FYN, MAP1B, PPP1R17, ADD2, RAB11FIP2, KRT19, CAV2, AKT1, RAP1GAP2, CASQ1, MYH10, MYLK2, RGS18, IRF3, AIP,
MYOM1, TPM1, GRK2, PRKAA2, CDC42, H2BC3, NOS3, EIF2S2, ANKRD28, TAGLN, STAT5B, CDC37, TRPV5, CHEK2, RANGAP1, NEFM, MAZ, HDAC5, EGFR, GAP43, RGS4, IRF4, SLC12A4, CASQ2, ALOX5,
PDE4A, GJA1, MOS, SIPA1L1, GSK3B, SPHK1, INSR, LASP1, MLC1, ROCK2, CXCR4, EIF5, PPP1R3A, GABRG2, HNRNPK, CD247, SLC12A2, PEBP1, SLN, MAPK14, PKLR, EPAS1, KSR1, HLTF, ALDOC,
STMN3, SCN1B, PTPRA, GJD2, NEDD1, EZR, MYLK
